Organism: Dictyostelium discoideum
Source: Gene Ontology annotations
Aspect: biological process
Evidence codes: IBA biological aspect of ancestor; IDA direct assay; IMP mutant phenotype; ISS sequence or structural similarity

Genes annotated directly (3):
- aif (apoptosis inducing factor): involved in, IDA (happens during response to staurosporine) PMID:22279946; IBA
- dimA (hypothetical protein): acts upstream of or within, IMP PMID:16410410
- ctsD (cathepsin D): involved in, IDA (part of response to staurosporine) PMID:22279946

Genes annotated directly: acts upstream of or within, ISS (4):
- dst1 (STE20 family protein kinase)
- dst4 (STE20 family protein kinase)
- krsB (MST subfamily kinase)
- dst3 (STE20 family protein kinase)

Further genes annotated to more specific terms (28):
- talB (hypothetical protein)
- DDB_G0267616 (hypothetical protein)
- DDB_G0270642 (hypothetical protein)
- adprt4 (BRCT domain-containing protein)
- dhkM (HisK family protein kinase)
- iplA (Ca2+ channel)
- vmp1 (TMEM49 family protein)
- dmtA (O-methyltransferase family 2 protein)
- gbfA (G-box binding factor)
- adprt3 (NAD+ ADP-ribosyltransferase)
- DDB_G0270958 (hypothetical protein)
- stlB (beta-ketoacyl synthase family protein)
- dnase2 (deoxyribonuclease II)
- DDB_G0289221 (deoxyribonuclease II family protein)
- pARTf (WWE domain-containing protein)
- DDB_G0286613 (14-3-3 family protein)
- DDB_G0289407 (deoxyribonuclease II family protein)
- pARTg (Appr-1-p processing domain-containing protein)
- DDB_G0295749 (deoxyribonuclease II family protein)
- DDB_G0270644 (hypothetical protein)
- DDB_G0290837 (hypothetical protein)
- adprt1B (NAD+ ADP-ribosyltransferase)
- DDB_G0270850 (hypothetical protein)
- rab2A (Rab GTPase)
- atg1 (ULK family protein kinase)
- DDB_G0291033 (hypothetical protein)
- DDB_G0289141 (BRCT domain-containing protein)
- adprt1A (NAD+ ADP-ribosyltransferase)

GO term: programmed cell death
A process which begins when a cell receives an internal or external signal and activates a series of biochemical events (signaling pathway). The process ends with the death of the cell.
Identifier: GO:0012501
Parent terms: is a cell death
Child terms with annotated genes: apoptotic process (12); programmed cell death involved in cell development (1); autophagic cell death (8); programmed necrotic cell death (1); programmed cell death in response to reactive oxygen species (8)
